Relations of Homo sapiens GMPR in curated interaction databases, through Pathway Commons

GMPR interacts with ATXN2 (BioGRID) [PMID 35831314]; GMPR2 (IntAct/BioGRID) [PMID 26186194, 28514442, 33961781]; NOSIP (BioGRID) [PMID 35831314]; PRPS1 (BioGRID) [PMID 35831314]; TRIM67 (BioGRID) [PMID 36215168].